Set: Abnormal Retina Neuronal Layer Morphology MP:0006069
Species: Mus musculus
Database: Enrichr library MGI Mammalian Phenotype Level 4 2024
Set type: genes associated with a phenotype
Resource: http://www.informatics.jax.org/

Genes (43):
Cacna1f Gas1 Rdh12 Rtbdn Rab23 Hes1 Fat3 Prph2 Vldlr Fat1 Adam9 Rp1 Ppt1 Pdgfb Cdkn2a INS Lrit3 Cabp4 Rs1 Lemd2 Arl6 Sv2b Tgfb2 Apaf1 Lrp5
Phactr4 Pknox1 Dscam Eml1 Foxn4 Gnat1 Large1 Cdkn1b Atp1b2 Col4a1 Tub Cln3 Pax2 Clcn3 Foxg1 Mitf Rpl24 Tulp1
